Organism: Dictyostelium discoideum
Source: Gene Ontology annotations
Aspect: cellular component
Evidence codes: IBA biological aspect of ancestor; IEA electronic annotation

Genes annotated directly (2):
- DDB_G0286707 (colon cancer-associated Mic1-like domain-containing protein): part of, IEA; IBA
- DDB_G0288589 (hypothetical protein): part of, IEA; IBA

GO term: Mon1-Ccz1 complex
A protein complex that functions as a guanine nucleotide exchange factor (GEF) and converts Rab-GDP to Rab-GTP. In S. cerevisiae, this complex consists of at least Mon1 and Ccz1, and serves as a GEF for the Rab Ypt7p.
Identifier: GO:0035658
Parent terms: is a guanyl-nucleotide exchange factor complex; part of late endosome
